Compound: PD181635
Species: Homo sapiens
Database: Probes & Drugs

Targets (4):
- HTR1A (5-hydroxytryptamine receptor 1A): cellular pActivity 6.81
- SLC6A2 (solute carrier family 6 member 2): cellular pActivity 7.01
- SLC6A3 (solute carrier family 6 member 3): cellular pActivity 8.22
- SLC6A4 (solute carrier family 6 member 4): cellular pActivity 6.8
